# meiotic sister chromatid cohesion

Organism: Canis lupus familiaris
Source: Gene Ontology annotations
Aspect: biological process
Evidence codes: IBA biological aspect of ancestor; IEA electronic annotation; ISS sequence or structural similarity

The cell cycle process in which sister chromatids of a replicated chromosome are joined along the entire length of the chromosome during meiosis.

Genes annotated directly (7):
- SGO2 (shugoshin 2): involved in, IBA; IEA
- PPP2R5C (protein phosphatase 2 regulatory subunit B'gamma): involved in, IBA
- PPP2R5D (protein phosphatase 2 regulatory subunit B'delta): involved in, IBA
- SGO1 (shugoshin 1): involved in, IBA
- HORMAD2 (HORMA domain containing 2): involved in, IEA; ISS
- HORMAD1 (HORMA domain containing 1): involved in, IEA; ISS
- REC8 (REC8 meiotic recombination protein): involved in, IBA; IEA

Further genes annotated to more specific terms (5):
BUB1 BUB1B MEIKIN PPP2R1B STAG3

Identifier: GO:0051177
Parent terms: is a sister chromatid cohesion
Child terms with annotated genes: meiosis I sister chromatid cohesion (1); establishment of meiotic sister chromatid cohesion (1); meiotic sister chromatid cohesion, centromeric (4)
